ephrin receptor signaling pathway (GO:0048013)
Caenorhabditis elegans, WormEnrichr library GO Biological Process GeneRIF Predicted zscore

Set type: genes predicted for the term from their co-expression with genes already linked to it

Genes (200):
aat-3, aex-3, afd-1, agr-1, ajm-1, alg-1, apa-2, arrd-4, atf-2, atgp-1, attf-4, B0198.3, B0228.6, bam-2, bug-1, C06B8.7, C14A11.2, C29H12.6, C35E7.4, cam-1, cbp-1, cdh-1, cdh-3, cdh-4, cdh-9,
ced-11, ceh-20, ceh-6, cfi-1, chd-3, chd-7, chts-1, clec-78, cnt-2, coh-1, col-121, col-76, col-99, crb-1, ctbp-1, cutl-28, D2005.6, daf-19, daf-3, ddr-1, ddr-2, dep-1, dex-1, dgn-1, din-1,
dip-2, dlg-1, dpy-17, dpy-21, dys-1, ebax-1, egl-27, egl-30, egl-46, elks-1, ephx-1, exc-7, F07A5.4, F07C6.4, F10G8.8, F11D5.1, F14B4.1, F25F8.1, F26F12.3, F46H5.4, F47G4.4, F52G3.1, F53B3.3, F53B3.5, F54C8.6,
fln-2, fmi-1, fmil-1, gap-2, gck-4, gei-4, gei-8, gogo-1, gpb-1, grdn-1, hbl-1, hlb-1, hmr-1, hst-3.2, ifa-3, igcm-1, igcm-2, igcm-3, jac-1, jmjd-3.1, K09F5.6, K10C3.4, kal-1, klc-2, kpc-1,
lad-2, ldb-1, let-526, lgl-1, lin-17, lin-59, lrch-1, lron-11, mab-20, madd-2, magi-1, max-1, mec-8, mel-11, mig-10, mig-15, mig-38, mig-6, miz-1, myrf-2, nab-1, ncam-1, ncx-3, nlr-1, osg-1,
pha-4, plx-1, plx-2, pqn-41, pros-1, ptp-1, ptp-3, ptr-25, R03H10.2, R09E10.5, rga-2, rga-9, rhgf-2, rig-1, rig-3, rpm-1, rsf-1, sam-10, sax-3, scd-1, sdn-1, set-16, set-19, shn-1, slo-1,
sma-1, sma-9, smp-1, snf-1, spc-1, src-1, sup-26, sup-37, syd-1, syd-2, syd-9, syg-1, syg-2, T28D6.4, tag-278, ten-1, tln-1, toca-1, toe-4, tol-1, ttbk-7, ttx-1, ttyh-1, tub-2, unc-33,
unc-34, unc-40, unc-44, unc-5, unc-51, unc-53, unc-6, unc-70, unc-73, vab-1, vab-15, vab-3, W01C8.5, W03G11.4, Y39G10AR.11, Y43F8C.3, Y64G10A.7, Y75B8A.6, Y97E10AR.1, zag-1, zfh-2, zfp-1, ZK287.1, zoo-1, ztf-6
